SEC14L2 (SEC14 like lipid binding 2)
Homo sapiens, TFLink, small- and large-scale evidence

Targets (1):
- PSMB9 (proteasome 20S subunit beta 9)
